Cryptogenic Tonic-Clonic Epilepsy
Homo sapiens, Harmonizome dataset DisGeNET Gene-Disease Associations

Link: https://www.disgenet.org/browser/0/1/0/C0751117
Set type: disease
Association: gene-disease associations curated from genetic association studies
Measurement: genetic association by data aggregation from genome-wide association and other genetic association studies

Genes (10):
NTF3 NGF OXT CYP2D6 FGF2 HBEGF BCHE POMC NES BDNF
